Organism: Homo sapiens
Source: miEAA, NPInter mature

microRNAs (4):
- hsa-miR-152-3p
- hsa-miR-223-3p
- hsa-miR-361-3p
- hsa-miR-490-3p

microRNA set: SCARNA7
